Disease: developmental and epileptic encephalopathy 18
Species: Mus musculus
Database: Alliance of Genome Resources disease annotations
Description: A developmental and epileptic encephalopathy characterized by absence of developmental milestones, dysmorphic facial features, refractory seizures, and thick corpus callosum and persistent cavum septum pellucidum on brain imaging and that has material basis in homozygous or compound heterozygous mutation in the SZT2 gene on chromosome 1p34.
Identifier: DOID:0080413
Synonyms: DEE18; early infantile epileptic encephalopathy 18; EIEE18; SZT2-RELATED CONDITION; SZT2-RELATED DISORDERS
Parent terms: is a early infantile epileptic encephalopathy; is a autosomal recessive disease; is a developmental and epileptic encephalopathy
Evidence codes: IEA electronic annotation

Associated genes (1):
- Szt2 (SZT2 subunit of KICSTOR complex): implicated via orthology, IEA based on SZT2 (Hsa)
